Transcription factor: Znf423 (zinc finger protein 423)
Species: Mus musculus
Database: TFLink, small- and large-scale evidence

Targets (4):
- Smad1 (SMAD family member 1)
- Smad4 (SMAD family member 4)
- Ebf1 (early B cell factor 1)
- Pparg (peroxisome proliferator activated receptor gamma)
